Organism: Gallus gallus
Source: Gene Ontology annotations
Aspect: biological process
Evidence codes: IEA electronic annotation

Genes annotated directly (2):
- EVL (Enah/Vasp-like): involved in, IEA
- PLEK (pleckstrin): involved in, IEA

Further genes annotated to more specific terms (265):
PAN2, ADCY7, PTK2B, TNIK, DOCK11, NCKAP1, A0A3Q2UD49, RACK1, SLAIN1, PTK2, ABCA1, VSTM5, TLR4, TRABD2B, SLF1, MAPK15, CAND1, FNIP2, ATP13A2, USP16, PTPN22, TWF2, TRIM32, COBL, NEURL1,
DLG5, SNX7, NRP1, LIMA1, LOC100859468, SH3PXD2B, RLTPR, AGT, VASP, MNS1, NCK1, STUB1, IFT88, NF2, DHX33, IFT20, RBX1, RAPGEF2, CUX2, SERPINF2, A0A8V1A7R6, SYNPO2L, CROCC, MARCHF5, CDC42EP3,
RAC2, TPPP3, A0A8V0YN14, BRCC3, BAIAP2L2, ELAPOR1, BMP7, EPHB2, ROCK2, FCHSD1, MYOC, CLSTN3, AMBRA1, MYO3A, SNX18, TIRAP, FAM179B, SYNPO, SLITRK5, RAP1B, CLSTN1, LIMK1, LOC107050775, ARHGEF10L, LATS1,
ABL1, P2RX7, SLITRK4, PPM1F, KCTD17, HYAL1, SLX4, CDK2, ANLN, NRG1, PFN3, PIP4K2C, TFRC, ARHGEF10, LRSAM1, SEPTIN9, KCTD10, CDC42, SNF8, NPHP4, BAG4, VPS4B, CCP110, CEP135, SUB1,
CUL3, TEK, FHOD3, CDH17, RAB11FIP3, LGALS3, PRKCE, TPR, PFN2, RAB7A, RAC1, CD36, HGS, SKAP1, MYD88, POC1B, EPHA1, DEF8, HAS3, SWAP70, CEP120, CTTN, MAPRE1, THY1, ATM,
DYNC1H1, ZDHHC5, STAM, ITGB1BP1, PIEZO1, TBX5, LMOD1, STIL, VIL1, BAIAP2L1, LATS2, FCHSD2, FNBP1L, ARF6, STX18, CCDC88A, RGCC, CDK5RAP2, TERF1, PARK7, FERMT1, CHMP2A, CDC42EP2, WRAP73, AKAP9,
TENM2, NAV3, TGFBR2, RALA, CARMIL1, GIT1, PIK3R1, APOA1, SYNPO2, CASR, NPHP1, SDCBP, ZDHHC1, RAB3GAP2, CNTNAP2, BAK1, PRKD1, MMP1, MPP7, PAK1, FER, PPP2CB, SLAIN2, COL16A1, NCKAP1L,
HIP1R, LOC107054133, PALM, NEK7, VPS4A, PLPPR5, RAPGEF6, USP33, ABCA3, NDEL1, RHOQ, ATR, BTK, IL1RAP, TTBK1, EPHA2, DRG1, SEMA4D, CRACD, TPPP2, GRID2, SEPTIN7, CLU, CNOT1, EFNA5,
RABL3, MIEN1, ARPC2, SRPX2, TGFB3, TAPT1, FHOD1, HRAS, RHOC, SASS6, SDC1, WASF2, PPM1E, A0A8V1AFM6, NUMA1, PPP2CA, LMOD2, NUP62CL, CDC42EP1, PIP4K2A, CYFIP1, EIF4G1, KDR, CDC42EP4, RAPGEF3,
STK26, SLITRK6, EPHB3, RAP2A, CLIP1, PTPRJ, PAN3, EPS8L2, ANKRD28, GN3L, CAV1, MYO3B, CDH5, ZMYND10, C15orf62, FES, CHGA, DAB2IP, EPHB1, GHRL, CLDN5, VEGFA, TESK1, AGRN, BVES,
CENPJ, LOC121106448, BAIAP2, PSMC6, FERMT2, LOC107055444, SDC4, TENM1, PLCE1, SNX4, MSTN, RIPOR2, WNT1, SLITRK1, GPR65

GO term: positive regulation of cellular component biogenesis
Any process that activates or increases the frequency, rate or extent of cellular component biogenesis, a process that results in the biosynthesis of constituent macromolecules, assembly, and arrangement of constituent parts of a cellular component.
Identifier: GO:0044089
Parent terms: is a regulation of cellular component biogenesis; is a positive regulation of cellular process
Regulates: positively regulates cellular component biogenesis
Child terms with annotated genes: positive regulation of protein-containing complex assembly (100); positive regulation of heterochromatin formation (2); positive regulation of actin filament bundle assembly (39); positive regulation of ribosome biogenesis (1); positive regulation of inclusion body assembly (1); positive regulation of plasma membrane bounded cell projection assembly (63); positive regulation of hyaluranon cable assembly (3); positive regulation of extracellular matrix assembly (2); positive regulation of cell junction assembly (46); positive regulation of organelle assembly (48); positive regulation of exosomal secretion (11); positive regulation of t-circle formation (1); positive regulation of dense core granule biogenesis (1)
